# ZNF33A (zinc finger protein 33A)

Organism: Homo sapiens
Source: ChEA3 tissue library, retina
Content: genes co-expressed with the factor in samples of this tissue

Co-expressed genes (300):
KAT6A, SLC35F1, EPB41, NCOA1, NCOA2, PWWP2A, SETD2, DNAJC27, PHYHIPL, MAP2, GIGYF2, GDAP1, HERPUD2, MAGI3, ZNF510, RUFY3, ARHGAP32, ZNF354C, JMJD1C, BICRAL, ESRRG, MXI1, CAMTA1, DOP1A, AGAP1,
DIRAS2, KIF3A, MAP3K13, ANKRD17, ARID2, FAM161B, CLASP1, ACVR2A, TRIM2, PPFIA2, BRAF, STAU2, AKAP11, PEX5L, DNAJC18, GPBP1, XPA, TRBV26OR9-2, ANK3, RAB3C, ZYG11B, MARK1, TOGARAM1, DLG2, ZNF883,
COA5, CCDC191, ZNF34, PROX1, TCERG1L, ARMC8, GABRB3, DCUN1D2, WDR17, CILK1, KIF1B, SYT1, CRB1, NUDT3, COX20, PCLO, SNAP91, NRCAM, ZDHHC17, PPM1E, UBR3, DCAF17, PELI2, PPP1R9A, PLEKHM3,
AMPH, TMCC1, SEC24B, EPM2AIP1, AMER3, LONRF2, ZNF608, UNC5C, PDIK1L, TUB, PPM1L, CTBP2, DENND5B, OLFM3, PHC3, TOP2B, TRIM23, SPATA6, CHRNB2, CNST, ELMOD1, ALMS1, BLTP1, VPS36, PRKACB,
SESN1, HIPK1, DTX1, KAT6B, CNRIP1, ANKS1A, ABLIM2, POU2F1, FBXO3, BNIP3L, TOMM70, KCNB2, PAIP2B, RP11-1277A3.2, AP3M2, AC006978.6, DPF3, TRAK1, ASB8, ICA1L, ATF2, KIAA0232, RUNX1T1, EYA1, CNTNAP2,
HEY2, SRRM3, PIKFYVE, CWF19L2, CLASP2, RERE, RORA, FAM120B, RNF146, FGD4, HMGN3, PGBD5, VSTM2A, FAM222A, CASZ1, FZD3, AFF2, AVL9, NEUROD1, KCNIP4, BTRC, CNTFR, ADAM22, MYT1L, ZNF385B,
FAM76A, GLMN, ARFGEF1, STRBP, KAT2B, FAM234B, BSN, PTPRN2, RGS16, DNM3, MARCHF1, ZNF398, SGIP1, SLC1A7, NIN, ASTN1, ST18, FBXO21, INPP5F, NEK4, KLHL8, CRBN, ZBTB34, BRD10, CLVS2,
MDGA2, WAC, CEP120, RGS7, USP42, RIMKLA, TRIM52, RALYL, PREX2, NTNG2, ARID4B, PAIP2, FRY, BPTF, SMAP2, ADCY5, AHI1, ADCY1, MADD, NECAP1, SLC25A12, UBN2, ASH1L, SYT9, KLHDC2,
MAK, PCARE, RIC8B, EML1, BBIP1, FAXC, RLF, AKAP6, UBA5, KCNH2, MRFAP1L1, CACNA2D2, GABRG2, FAM184A, CCDC136, JAM3, SLC36A4, MARCHF3, DRD2, TMEM74, SOBP, PAN3, HEATR5B, MSI1, TSPAN7,
MTMR7, CASTOR3P, AKNA, UNC13B, BOD1L1, SMIM13, ANK2, CNTN4, MAGEF1, PCDHB4, LNPK, SAXO6, DNM1, SLITRK2, RPS27P25, BBS4, PKMP3, SNX10, ZNF502, RP11-213G2.3, CSPP1, ISCA1, TNRC6C, BTBD8, CADPS,
BRSK2, NRXN2, GLCCI1, LRRC4C, KCNJ3, MTUS1, EPM2A, CIPC, PSD, FOXO3, LRTM2, TMEM108, MGARP, KBTBD2, KCNA4, MAPK10, KCNH7, RP11-96L14.7, DISP3, PLPP7, GUCY1B1, PRPF38A, TRIB2, EPHA3, CDKL2,
NGRN, KMT5B, GRIA4, GRM3, ZC3H6, ARL6, MAP6, SCAF8, ZNF879, GKAP1, FSD1L, CAMK2B, LHFPL4, GLT1D1, ABHD10, EVL, PPM1A, PHF3, KMT2C, KCNIP2, CPLX2, DNAJC6, CARF, PRKRA, FEM1C
